GO term: bisphosphoglycerate mutase activity
Species: Canis lupus familiaris
Database: Gene Ontology annotations
Description: Catalysis of the reaction: 3-phospho-D-glyceroyl phosphate = 2,3-bisphospho-D-glycerate.
Identifier: GO:0004082
Parent terms: is a intramolecular phosphotransferase activity
Aspect: molecular function
Evidence codes: IEA electronic annotation

Genes annotated directly (3):
- BPGM (bisphosphoglycerate mutase): enables, IEA
- PGAM1 (phosphoglycerate mutase 1): enables, IEA
- PGAM2 (phosphoglycerate mutase 2): enables, IEA
